H3K4ac_IMR90 (part 1 of 2)
Homo sapiens, Harmonizome dataset Roadmap Epigenomics Histone Modification Site Profiles

Set type: histone modification site profile
Association: gene-histone modification site profile associations by modification of histone near gene in cell or tissue
Measurement: histone DNA-binding by ChIP-seq

Genes (3810):
AADAT, AAGAB, AAR2, AASDHPPT, ABCA11P, ABCA13, ABCC1, ABCD3, ABCE1, ABCG2, ABHD10, ABHD13, ABHD14A, ABHD14A-ACY1, ABHD14B, ABHD17C, ABHD18, ABI2, ABI3, ABI3BP, ABITRAM, ABTB1, ACACA, ACAD10, ACAD11,
ACAD9, ACADM, ACAT1, ACBD3, ACCS, ACER3, ACOT13, ACOT8, ACOX3, ACSL4, ACTR10, ACTR1A, ACTR2, ACTR3, ADA, ADAM10, ADAM17, ADAMTSL1, ADAMTSL5, ADAT2, ADCY6, ADD1, ADGRG6, ADGRL4, ADIPOR1,
ADNP, ADO, ADPGK, ADRA1D, AFAP1, AFF4, AFG1L, AFG3L1P, AGBL2, AGGF1, AGK, AGL, AGO3, AGPAT4, AHR, AHSA1, AIP, AK3, AKAP7, AKAP8, AKAP9, AKR1A1, AKT1S1, AKT3, AKTIP,
ALCAM, ALDH18A1, ALDH2, ALDOA, ALG14, ALG2, ALG3, ALG5, ALG8, ALG9, ALKBH1, ALKBH2, ALKBH3, ALOX5AP, ALPK2, ALS2, ALYREF, AMZ2, AMZ2P1, ANAPC1, ANAPC10, ANAPC11, ANAPC16, ANAPC2, ANAPC4,
ANAPC7, ANGEL2, ANKFY1, ANKIB1, ANKLE2, ANKRD12, ANKRD13C, ANKRD13C-DT, ANKRD16, ANKRD26, ANKRD31, ANKRD33, ANKRD36, ANKRD36B, ANKRD40, ANKRD42, ANKRD44, ANKRD9, ANKS1A, ANKZF1, ANTKMT, ANXA4, ANXA7, AOPEP, AOX1,
AP1AR, AP1M1, AP3B1, AP3S1, AP3S2, AP4E1, AP5M1, AP5Z1, APBA1, APBB1, APBB3, APOA5, APOBEC3B, APOBEC3C, APOBEC3F, APOBEC3G, APOL1, APOM, APPBP2, APTX, ARAF, AREL1, ARF1, ARF3, ARF4,
ARFGAP1, ARFGEF2, ARHGAP12, ARHGAP5, ARHGEF37, ARID1B, ARID2, ARID4A, ARID4B, ARIH1, ARIH2, ARL1, ARL14EP, ARL16, ARL2BP, ARL4C, ARL5B, ARL6IP6, ARL8A, ARMC1, ARMC6, ARMC8, ARMCX1, ARMH1, ARMS2,
ARPC3, ARPP19, ARSA, ARSL, ART4, ASAH1, ASAH2B, ASB16-AS1, ASCC1, ASCC3, ASH1L, ASH2L, ASL, ASNS, ASPHD2, ASPSCR1, ASTE1, ASXL2, ATAD1, ATAD3A, ATAD3B, ATF2, ATF4, ATF5, ATF6,
ATG10, ATG12, ATG13, ATG14, ATG16L2, ATG3, ATG4C, ATG5, ATG7, ATG9A, ATOSA, ATP1A1-AS1, ATP23, ATP2A2, ATP5F1B, ATP5MC2, ATP5MC3, ATP5ME, ATP5MF, ATP5MF-PTCD1, ATP5MG, ATP5MJ, ATP5MK, ATP5PF, ATP5PO,
ATP6V0A1, ATP6V0D1, ATP6V0E1, ATP6V1C1, ATP6V1E1, ATP6V1F, ATP6V1G1, ATP6V1H, ATP8B2, ATP8B3, ATPAF1, ATPSCKMT, ATR, ATRIP, ATRN, ATXN1L, ATXN2L, AUNIP, AURKA, AURKB, AVEN, AVPI1, AVPR2, AXDND1, AZIN1,
B3GNT4, B4GALT3, B4GALT5, B9D1, BACC1, BAG1, BAG3, BAP1, BASP1, BATF2, BBOF1, BBS2, BBS4, BBS5, BBS9, BCAM, BCAP29, BCCIP, BCDIN3D, BCKDK, BCL10, BCL2L12, BCL9, BCLAF1, BCO2,
BCRP3, BCS1L, BDNF-AS, BDP1, BECN1, BEND6, BET1, BICD1, BICRAL, BIRC5, BIRC6, BLMH, BLOC1S2, BLOC1S4, BLOC1S6, BLVRB, BMERB1, BMS1, BNIP2, BNIP3, BNIP3L, BOD1L1, BORCS8, BORCS8-MEF2B, BPHL,
BPNT2, BRAF, BRAP, BRCA1, BRD8, BRD9, BRK1, BRWD1, BRWD1-AS1, BSCL2, BST1, BTAF1, BTBD10, BTBD2, BTBD7, BTBD9, BTD, BTF3, BTN2A2, BTN2A3P, BTN3A3, BZW2, C11orf24, C11ORF48, C11orf58,
C11orf65, C11orf71, C11orf86, C12orf57, C14orf119, C14orf39, C15orf40, C16orf46, C18orf32, C19orf25, C19orf47, C19orf48P, C1D, C1orf174, C1orf52, C1orf53, C1orf56, C1orf74, C1QBP, C1QTNF6, C1R, C1RL, C1S, C22orf15, C22orf23,
C2CD3, C2orf42, C2orf68, C2orf69, C2orf76, C3AR1, C3orf62, C5orf15, C5orf22, C5orf34, C5orf63, C6orf52, C6orf89, C8orf33, C8orf48, C9orf163, C9orf43, CA13, CA5B, CAAP1, CABIN1, CACNA1A, CACNB3, CACTIN-AS1, CACYBP,
CAGE1, CALCOCO1, CALCOCO2, CALU, CAMKMT, CAMLG, CAMTA2, CAND1, CAND2, CANX, CAPG, CAPNS1, CAPRIN2, CAPZA1, CARF, CASD1, CASP10, CASP12, CASP4, CASP8, CASP8AP2, CASP9, CATSPER2P1, CATSPERE, CAV1,
CBL, CBLB, CBLN3, CBR4, CBX3, CBX3P2, CBX5, CBY1, CCAR1, CCDC121, CCDC122, CCDC124, CCDC134, CCDC138, CCDC15, CCDC159, CCDC167, CCDC169, CCDC169-SOHLH2, CCDC174, CCDC22, CCDC25, CCDC28A, CCDC28B, CCDC34,
CCDC43, CCDC51, CCDC59, CCDC6, CCDC66, CCDC77, CCDC82, CCDC83, CCDC89, CCDC9, CCM2, CCNB1, CCNB1IP1, CCNB2, CCNDBP1, CCNI, CCNJ, CCNT1, CCNT2, CCT3, CCT5, CCT6B, CCT7, CCZ1, CCZ1B,
CD109, CD164, CD274, CD302, CD63, CD9, CDA, CDC26, CDC27, CDC37L1, CDC40, CDC42BPA, CDC42BPB, CDC42SE2, CDC5L, CDC7, CDCA5, CDIN1, CDK13, CDK16, CDK17, CDK5RAP1, CDK5RAP2, CDK8, CDKAL1,
CDKL3, CDKN2B-AS1, CDNF, CDON, CDPF1, CDR2, CEBPZ, CELF1, CEMIP, CENPBD1P, CENPE, CENPF, CENPH, CENPK, CENPL, CENPN, CENPP, CENPQ, CEP126, CEP162, CEP192, CEP250, CEP350, CEP44, CEP57L1,
CEP78, CEP83, CEP89, CEP97, CERS2, CERT1, CETN3, CFAP298, CFAP410, CFAP418, CFAP57, CFAP70, CFDP1, CFL1P1, CGRRF1, CHAC2, CHCHD1, CHCHD2, CHCHD5, CHD3, CHD8, CHEK2, CHERP, CHIC1, CHMP3,
CHMP4A, CHMP5, CHTF8, CHUK, CHURC1, CHURC1-FNTB, CIAPIN1, CIB1, CIB2, CIMIP6, CINP, CIP2A, CIPC, CIRSR, CISD2, CISD3, CKAP2, CKAP2L, CKAP5, CLASP2, CLASRP, CLCN2, CLCN3, CLCN4, CLDND1,
CLEC2B, CLHC1, CLIC4, CLIP2, CLK1, CLK2, CLN3, CLNS1A, CLPX, CLSTN3, CLTA, CLTC, CMC1, CMC2, CMSS1, CMTM6, CMTM7, CMTR1, CNIH1, CNKSR3, CNOT1, CNOT2, CNOT4, CNOT7, CNOT9,
CNP, CNPY2, CNPY3, CNPY4, COA1, COA4, COA5, COA6, COG1, COG4, COG5, COG6, COG8, COL3A1, COL4A5, COL4A6, COL6A4P1, COMMD1, COMMD10, COMMD2, COMMD3, COMMD3-BMI1, COMMD5, COMMD6, COMMD8,
COP1, COPA, COPB1, COPB2, COPE, COPG1, COPG2, COPS2, COPS3, COPS4, COPS7B, COPZ1, COPZ2, COQ2, COQ5, COQ9, COX11, COX15, COX16, COX18, COX4I1, COX7A2, COX7B, COX7C, COXFA4,
COXFA4L2, CPAP, CPD, CPEB3, CPLANE1, CPLANE2, CPOX, CPQ, CPSF2, CPSF6, CPSF7, CRAT, CREB1, CRELD1, CREM, CRIPT, CRKL, CRLF3, CROCCP3, CRPPA, CRYAB, CRYL1, CRYZ, CS, CSDC2,
CSF2, CSGALNACT2, CSNK1D, CSNK1G1, CSNK1G2, CSNK1G3, CSNK2A1, CSPP1, CSTF1, CSTF2T, CTC1, CTCF, CTDSP1, CTDSP2, CTDSPL2, CTNNB1, CTR9, CTSA, CTSO, CTU2, CUEDC2, CUL2, CUTC, CWC15, CWC22,
CWF19L1, CWF19L2, CXCL2, CXCL3, CYB5D1, CYBA, CYBC1, CYCS, CYP27A1, CYP51A1, DACT1, DAP3, DARS1, DARS2, DAW1, DBF4B, DBI, DBIL5P, DBR1, DBT, DCAF11, DCAF6, DCAKD, DCLK2, DCP1A,
DCP2, DCPS, DCTN5, DCUN1D1, DDAH2, DDOST, DDX1, DDX17, DDX19A, DDX21, DDX27, DDX28, DDX31, DDX3X, DDX41, DDX42, DDX46, DDX49, DDX5, DDX50, DDX52, DDX55, DDX56, DDX6, DEDD,
DEGS1, DELE1, DEMA1, DENND4A, DENND5A, DENND6A, DENND6B, DEPDC5, DEPDC7, DERA, DERL2, DESI1, DESI2, DET1, DGCR6, DGKA, DGKI, DGUOK, DHCR7, DHDDS, DHFR, DHRS1, DHRS4, DHRS7B, DHX15,
DHX30, DHX35, DHX36, DHX38, DHX8, DICER1, DICER1-AS1, DIMT1, DIPK1A, DIRC1, DIS3, DIS3L, DIS3L2, DKC1, DLD, DMAC1, DMAC2, DMAC2L, DMAP1, DMC1, DMPK, DMWD, DNA2, DNAAF10, DNAAF5,
DNAH5, DNAH7, DNAI4, DNAJA2, DNAJB6, DNAJB9, DNAJC10, DNAJC11, DNAJC14, DNAJC17, DNAJC19, DNAJC28, DNAJC3, DNM1L, DNTTIP2, DOCK1, DOCK10, DOCK11, DOLK, DONSON, DORIP1, DPEP2, DPF2, DPH5, DPM1,
DPM3, DPP8, DPY19L2, DPY19L2P2, DPY19L3, DPY19L4, DPY30, DPYSL3, DRAM2, DRC5, DRG1, DRG2, DRP2, DSCC1, DSP, DST, DTX3, DTX3L, DUS2, DUSP1, DUSP16, DUSP22, DUT, DXO, DYNC1LI1,
DYNLL1, DYNLRB2, DYNLT2, DYNLT2B, DYNLT3, DYNLT5, DYRK1A, DZIP1L, DZIP3, E2F4, E2F6, EAF1, EBNA1BP2, EBP, EBPL, ECH1, ECHDC1, ECI2, EDC3, EDEM1, EDEM2, EDF1, EDRF1, EEF1AKMT1, EEF1AKMT2,
EEF1AKMT3, EEF1B2, EEF1G, EEF2, EFCAB14, EFCAB6, EFCAB7, EFR3A, EFS, EHD4, EHHADH, EID3, EIF1AD, EIF1AX, EIF2A, EIF2AK2, EIF2AK4, EIF2B1, EIF2B2, EIF2B3, EIF2D, EIF2S2, EIF2S3, EIF3H, EIF3I,
EIF3J, EIF3K, EIF3L, EIF3M, EIF4A2, EIF4B, EIF4E, EIF4E2, EIF4ENIF1, EIF4G3, EIF5A, EIF5A2, EIF6, ELAVL1, ELMOD3, ELOF1, ELOVL5, ELP1, ELP2, ELP3, ELP4, ELP6, EMC3, EMC8, EML4,
EML5, ENO4, ENOPH1, ENTPD3-AS1, ENTPD5, ENTPD7, ENY2, EP300, EP400, EPC1, EPG5, EPM2A, EPM2AIP1, EPRS1, EPS15, EPS8, ERAL1, ERAP1, ERBB2, ERBIN, ERCC3, ERCC5, ERCC6L2, ERCC6L2-AS1, ERCC8,
ERGIC3, ERH, ERI2, ERI3, ERICH6, ERLIN1, ERLIN2, ERMARD, ERP44, ESD, ESPL1, EVA1B, EVI2A, EXO5, EXOC1, EXOC5, EXOC7, EXOSC2, EXOSC3, EXOSC7, EXOSC8, EXTL2, EXTL3, EYA3, EZH2,
FAAP100, FADS3, FAF2, FAIM, FAM114A2, FAM120A, FAM120B, FAM135A, FAM13A, FAM13B, FAM156A, FAM168A, FAM174A, FAM204A, FAM20B, FAM216A, FAM218A, FAM221B, FAM222B, FAM234A, FAM24B, FAM24B-CUZD1, FAM3A, FAM3C, FAM53A,
FAM76B, FANCB, FANCF, FANCG, FANCI, FANCL, FAP, FARS2, FARSB, FASTKD2, FASTKD4, FASTKD5, FAU, FAXDC2, FBH1, FBL, FBLN7, FBXL17, FBXL3, FBXL4, FBXL6, FBXL9P, FBXO22, FBXO28, FBXO30,
FBXO36, FBXO4, FBXO43, FBXO46, FBXO8, FBXW11, FBXW2, FBXW4, FBXW5, FCF1, FCSK, FDPS, FECH, FEN1, FERMT2, FERRY3, FGF1, FGF5, FIGN, FILIP1L, FIRRM, FIS1, FKBP10, FKBP8, FKBP9,
FKTN, FLCN, FLI1, FLJ13224, FLJ30679, FLJ33534, FLJ37035, FLJ42351, FLJ42393, FLNC, FLOT2, FLT3LG, FMC1, FMN1, FMO2, FMO5, FN3KRP, FNBP1L, FNBP4, FNDC3A, FNIP1, FNIP2, FNTA, FOXC1, FOXJ3,
FOXM1, FOXO4, FOXRED1, FPGT, FPGT-TNNI3K, FRA10AC1, FSAF1, FSBP, FTO, FTSJ1, FUBP1, FUBP3, FUNDC1, FURIN, FUZ, G2E3, G3BP2, GAA, GABPA, GABPB1-IT1, GABPB2, GADD45A, GALE, GALK2, GALM,
GALNT4, GALNT6, GALNT7, GAN, GANC, GAPVD1, GAR1, GAS2L1, GAS2L3, GATB, GATC, GATD3, GBP2, GCFC2, GCNT2, GDAP2, GDPD4, GEMIN4, GEMIN5, GEMIN7, GEMIN8P4, GEN1, GFOD2, GFPT1, GFUS,
GGA2, GGCX, GGNBP2, GGPS1, GHITM, GIN1, GINS3, GJA1, GLA, GLB1, GLIPR1L1, GLIPR1L2, GLMN, GLMP, GLOD4, GLRX, GLTP, GLUD1, GMDS, GMEB1, GMEB2, GMFB, GMIP, GMNN, GMPPA,
GMPPB, GMPR, GMPR2, GNAQ, GNE, GNG12, GNG3, GNGT2, GNL2, GNL3L, GNPAT, GNPDA2, GNS, GOLGA1, GOLGA2, GOLGA3, GOLGA4, GOLGA5, GOLM2, GOLPH3L, GOLT1B, GOPC, GOSR2, GOT1, GOT2,
GPALPP1, GPAM, GPATCH11, GPATCH2, GPATCH3, GPATCH4, GPATCH8, GPCPD1, GPHRA, GPN1, GPR107, GPR173, GPR19, GPRASP3, GPRC5B, GPS1, GRAMD1C, GRAMD2B, GRIPAP1, GRK4, GRPEL2, GRPR, GRWD1, GSPT2, GSTCD,
GSTK1, GSTM4, GSTO1, GSTO2, GTF2B, GTF2F1, GTF2F2, GTF2H1, GTF2H2C, GTF2H2C_2, GTF2H3, GTF3C4, GTF3C5, GTPBP10, GTPBP8, GTSE1, GTSE1-DT, GUCD1, GUF1, GXYLT1, H2AC15, H2AC17, H2AC20, H2AC6, H2AC8,
H2AZ1, H2BC10, H2BC15, H2BC21, H2BC5, H2BC8, H3-3A, H3C6, H3P6, H4C3, H4C8, HABP4, HACL1, HADHA, HADHB, HARBI1, HARS1, HARS2, HAS2, HAT1, HAX1, HBD, HBS1L, HCFC1, HCFC2,
HCG25, HDAC2, HDAC6, HDAC8, HDHD2, HDIP1, HDLBP, HEATR1, HEATR5A, HEATR5B, HEBP1, HEBP2, HECTD3, HELLS, HELQ, HELZ2, HEMK1, HEMK2, HENMT1, HEPACAM, HEPN1, HERPUD1, HES4, HES5, HEXA,
HEXA-AS1, HGS, HIF1A, HIGD2A, HIGD2B, HIKESHI, HINFP, HINT1, HIRIP3, HJURP, HLA-H, HLCS, HLTF, HMBOX1, HMCES, HMCN1, HMGCL, HMGCR, HMGN5, HNRNPA0, HNRNPA1, HNRNPA1L2, HNRNPA1P10, HNRNPA2B1, HNRNPA3,
HNRNPD, HNRNPDL, HNRNPH2, HNRNPH3, HNRNPK, HNRNPM, HNRNPUL2, HNRNPUL2-BSCL2, HOXA6, HP1BP3, HPD, HPS1, HPS4, HPS5, HS3ST3B1, HSCB, HSD17B10, HSD17B11, HSD17B14, HSDL2, HSF2BP, HSPA14, HSPA8, HSPA9, HSPB2,
HSPB2-C11orf52, HSPE1, HSPE1-MOB4, HTR7P1, HYCC2, IARS1, IBTK, ICE1, ICE2, IDE, IDH3B, IDH3G, IFI44, IFI44L, IFI6, IFIH1, IFIT5, IFNGR1, IFRD1, IFT172, IFT22, IFT25, IFT52, IFT70A, IFT70B,
IFT74, IFT88, IFTAP, IGF2BP2, IGF2BP3, IGF2R, IGFBP6, IKBKE, IKBKG, IKZF4, IL12A, IL13RA1, IL15, IL1B, IL20RB, IL21R, IL24, IL32, IL36R, IL6R, IL7R, ILF2, ILF3, ILRUN, IMPA1,
IMPACT, INF2, ING3, ING4, INO80, INO80D, INO80E, INPP1, INPP5B, INPP5K, INSIG1, INTS12, INTS14, INTS3, INTS5, INTS9, INTU, INVS, IP6K1, IPMK, IPO5, IPO7, IPO9, IPPK, IQCH,
IRAG1, IRAG1-AS1, IRAK1, IRAK1BP1, IRAK4, IREB2, IRF2BP1, IRGQ, ISCA1, ISG20, ISG20L2, ISL2, IST1, ISY1, ISY1-RAB43, ITCH, ITGA3, ITGA7, ITGB1, ITGB8, ITM2B, ITPA, ITPRIPL1, ITSN2, JAK3,
JARID2, JCHAIN, JMJD7, JMJD7-PLA2G4B, JOSD2, JPX, JRKL, JUN, KAT5, KAT7, KBTBD2, KBTBD4, KBTBD7, KCTD15, KCTD16, KCTD3, KCTD5, KDM2A, KDM3B, KDM4A, KDM4D, KDM5A, KDM5C, KDM6B, KHDC1,
KHDRBS1, KIAA0586, KIAA1958, KIDINS220, KIF13B, KIF16B, KIF18B, KIF20A, KIF20B, KIF2C, KIF3C, KIF5B, KIF7, KIF9, KLHDC4, KLHL12, KLHL13, KLHL18, KLHL20, KLHL21, KLHL27, KLLN, KMT2A, KMT2C, KNL1,
KNSTRN, KPNA5, KPNA7, KPNB1, KPTN, KRCC1, KRIT1, KRR1, KRT10-AS1, KRT23, KRTAP2-1, KRTAP4-6, KRTCAP2, KTN1, KTN1-AS1, KYAT1, KYAT3, L2HGDH, L3MBTL2, LACC1, LAMA2, LAMA4, LAMB2, LAMTOR2, LAMTOR3,
LAMTOR4, LAMTOR5, LARP4, LARS1, LARS2, LATS1, LATS2, LAYN, LBX2, LCOR, LDAH, LDB3, LDHA, LDHB, LENEP, LENG1, LENG8, LENG9, LEPROTL1, LETM1, LETMD1, LGALS8, LHFPL1, LIAS, LIG1,
LIG4, LIMA1, LIN7A, LIN7C, LIN9, LINC00102, LINC00115, LINC00467, LINC00471, LINC00526, LINC00597, LINC00619, LINC02880, LINC02897, LINC02908, LIPT1, LMAN1, LMBRD1, LMF2, LMNTD1, LMO7, LNPEP, LNPK, LOC100128164, LOC100128398,
LOC100129931, LOC100130451, LOC100130950, LOC100131496, LOC100131564, LOC100131691, LOC100132356, LOC100133091, LOC100133315, LOC100134868, LOC100270804, LOC100272217, LOC100287015, LOC100287944, LOC100288069, LOC100288842, LOC100288846, LOC100289495, LOC100289511, LOC100289650, LOC100505478, LOC100505658, LOC100505718, LOC100506083, LOC100506178,
LOC100506844, LOC100507462, LOC100507564, LOC100507634, LOC145474, LOC145783, LOC148413, LOC148696, LOC256880, LOC257396, LOC283299, LOC284080, LOC284648, LOC284865, LOC286238, LOC339529, LOC339803, LOC399815, LOC643339, LOC643770, LOC644656, LOC645434, LOC647323, LOC728024, LOC728730,
LOC728752, LOC728819, LOC729506, LOC730101, LOC81691, LOXL1, LPCAT2, LPCAT4, LRBA, LRIG1, LRIG2, LRP10, LRP11, LRP12, LRP6, LRRC23, LRRC28, LRRC34, LRRC47, LRRC8A, LRRCC1, LRRIQ3, LRSAM1, LSG1, LSM14A,
LSM7, LSMEM1, LTBP1, LTN1, LTV1, LUZP6, LY6E, LY6S-AS1, LY96, LYPLA2, LYPLAL1, LYRM2, LYRM4, LYSMD1, LYSMD3, LZIC, M6PR, MAEA, MAGED1, MAGEH1, MAGOH, MAGOHB, MAIP1, MALSU1, MAML1,
MAN1A2, MAN2C1, MAP2K5, MAP2K6, MAP2K7, MAP3K12, MAP3K13, MAP3K4, MAP3K6, MAPK1, MAPK10, MAPK1IP1L, MAPK3, MAPKAP1, MAPKAPK5, MARCHF5, MARCHF6, MARCKS, MARK3, MARK4, MARVELD1, MAST2, MATR3, MAU2, MBD1,
MBLAC2, MBTPS1, MBTPS2, MCC, MCCC2, MCEE, MCM5, MCM7, MCMBP, MCMDC2, MCOLN1, MCPH1, MCRIP1, MCRS1, MCTS1, MDH1B, MDK, MDN1, ME1, MECR, MED1, MED10, MED11, MED13, MED16,
MED17, MED19, MED20, MED24, MED31, MED6, MED9, MEGF9, MEMO1, MESTIT1, MET, METAP1, METAP1D, METTL1, METTL13, METTL14, METTL16, METTL18, METTL23, METTL25, METTL26, METTL3, METTL4, METTL6, METTL9,
MEX3A, MFAP3, MFN1, MFSD1, MFSD11, MFSD8, MGC27382, MGC72080, MGMT, MGST2, MICAL1, MICOS10, MICOS10-NBL1, MICU2, MICU3, MIDEAS, MIER1, MIGA1, MIMS1, MINDY2, MINDY3, MIPOL1, MIR125B1, MIR1260B, MIR1281,
MIR1292, MIR152, MIR1539, MIR210, MIR210HG, MIR2110, MIR2116, MIR2682, MIR3148, MIR3180-5, MIR3184, MIR3193, MIR320C1, MIR34B, MIR34C, MIR3656, MIR3661, MIR377, MIR3913-1, MIR3913-2, MIR3926-1, MIR3926-2, MIR3975, MIR423, MIR424,
MIR4289, MIR4439, MIR4442, MIR4453, MIR4453HG, MIR4469, MIR4519, MIR4523, MIR4676, MIR4698, MIR4707, MIR4715, MIR4727, MIR4738, MIR4754, MIR4799, MIR484, MIR485, MIR564, MIR611, MIR623, MIR632, MIR636, MIR668, MIR718,
MIR933, MIS18A, MIS18BP1, MIX23, MKKS, MKNK1, MLC1, MLH1, MLH3, MLKL, MLST8, MMAA, MMAB, MMACHC, MMP2, MMP3, MMS22L, MMUT, MND1, MOCS1, MOCS2, MOCS3, MON1B, MON2, MOSPD1,
MOV10, MOXD1, MPHOSPH10, MPHOSPH6, MPHOSPH8, MPZL3, MRM1, MRM3, MRNIP, MRPL1, MRPL14, MRPL15, MRPL16, MRPL17, MRPL19, MRPL20, MRPL22, MRPL24, MRPL3, MRPL32, MRPL35, MRPL38, MRPL42, MRPL45P2, MRPL46,
MRPL47, MRPL49, MRPL50, MRPL52, MRPL54, MRPL57, MRPL58, MRPL9, MRPS11, MRPS12, MRPS14, MRPS16, MRPS18A, MRPS18C, MRPS21, MRPS22, MRPS26, MRPS28, MRPS31, MRPS35, MRPS7, MRPS9, MRRF, MRS2, MSANTD4,
MSL1, MSMO1, MT1L, MTA1, MTA3, MTCH2, MTERF1, MTERF3, MTERF4, MTF2, MTFR1L, MTG2, MTHFD1, MTHFD2, MTHFD2L, MTHFS, MTHFSD, MTIF2, MTMR10, MTMR2, MTMR6, MTMR9, MTO1, MTPN, MTRF1,
MTRF1L, MTRFR, MTTP, MTX1, MTX2, MTX3, MUCL3, MUL1, MUS81, MUSK, MUTYH, MVB12A, MVB12B, MVK, MX1, MXRA8, MYBBP1A, MYCBPAP, MYD88, MYDGF, MYL12A, MYL6, MYL9, MYLK-AS1, MYNN
